Organism: Drosophila melanogaster
Source: Alliance of Genome Resources curated wild-type expression

Genes expressed here (1):
- dysf (dysfusion): (embryonic stage 15, immunohistochemistry) PMID:12897136; (embryonic stage 13, immunohistochemistry) PMID:12897136; 1 more

Further genes annotated to more specific terms (2):
- btl (breathless)
- wdp (windpipe)

Structure: tracheal lateral trunk primordium
Region of the tracheal primordium that gives rise to the embryonic/larval lateral trunk.
Identifier: FBbt:00005578
Synonyms: embryonic lateral trunk; lateral longitudinal trunk primordium
Parent terms: is a developing embryonic structure; is a tracheal branch primordium; part of tracheal pit
Child terms with annotated genes: tracheal lateral trunk anterior branch primordium (2); tracheal lateral trunk posterior branch primordium (2)
